# STK11 (serine/threonine kinase 11)

Organism: Homo sapiens
Source: KEA3, PhosphoNetworks.rawKSI library
Content: substrates found on protein microarrays (PhosphoNetworks)

Substrates (81):
- FAM117A (family with sequence similarity 117 member A)
- ZNF683 (zinc finger protein 683)
- RDH13 (retinol dehydrogenase 13)
- PPIL4 (peptidylprolyl isomerase like 4)
- MAP2K4 (mitogen-activated protein kinase kinase 4)
- ZNF688 (zinc finger protein 688)
- PGBD1 (piggyBac transposable element derived 1)
- SLC25A27 (solute carrier family 25 member 27)
- MEIS3 (Meis homeobox 3)
- STK31 (serine/threonine kinase 31)
- TDP2 (tyrosyl-DNA phosphodiesterase 2)
- SETBP1 (SET binding protein 1)
- HMGCL (3-hydroxy-3-methylglutaryl-CoA lyase)
- TADA2A (transcriptional adaptor 2A)
- DLX2 (distal-less homeobox 2)
- YY1AP1 (YY1 associated protein 1)
- IRF4 (interferon regulatory factor 4)
- SNRPC (small nuclear ribonucleoprotein polypeptide C)
- TRIM23 (tripartite motif containing 23)
- MCM7 (minichromosome maintenance complex component 7)
- TRIP4 (thyroid hormone receptor interactor 4)
- MRM1 (mitochondrial rRNA methyltransferase 1)
- INKA2 (inka box actin regulator 2)
- CHGB (chromogranin B)
- KDM3B (lysine demethylase 3B)
- ZNF445 (zinc finger protein 445)
- HIF1AN (hypoxia inducible factor 1 subunit alpha inhibitor)
- SAFB2 (scaffold attachment factor B2)
- ZFP37 (ZFP37 zinc finger protein)
- LRRFIP1 (LRR binding FLII interacting protein 1)
- SF1 (splicing factor 1)
- KCNIP4 (potassium voltage-gated channel interacting protein 4)
- ARMC6 (armadillo repeat containing 6)
- TSNAX (translin associated factor X)
- GATD3 (glutamine amidotransferase class 1 domain containing 3)
- PPP2R5A (protein phosphatase 2 regulatory subunit B'alpha)
- C1orf94 (chromosome 1 open reading frame 94)
- HHLA2 (HHLA2 member of B7 family)
- GTF2H4 (general transcription factor IIH subunit 4)
- ZSCAN1 (zinc finger and SCAN domain containing 1)
- MED15 (mediator complex subunit 15)
- BCL11B (BCL11 transcription factor B)
- ZNF461 (zinc finger protein 461)
- RNF4 (ring finger protein 4)
- TRIM14 (tripartite motif containing 14)
- HDLBP (high density lipoprotein binding protein)
- ZEB2 (zinc finger E-box binding homeobox 2)
- DLX4 (distal-less homeobox 4)
- KHDRBS1 (KH RNA binding domain containing, signal transduction associated 1)
- BAD (BCL2 associated agonist of cell death)
- BLZF1 (basic leucine zipper nuclear factor 1)
- TRIM26 (tripartite motif containing 26)
- ACTL9 (actin like 9)
- DUT (deoxyuridine triphosphatase)
- FAAP24 (FA core complex associated protein 24)
- ACAD8 (acyl-CoA dehydrogenase family member 8)
- ZNF277 (zinc finger protein 277)
- ERI1 (exoribonuclease 1)
- RBM7 (RNA binding motif protein 7)
- TFE3 (transcription factor binding to IGHM enhancer 3)
- DYNC1I1 (dynein cytoplasmic 1 intermediate chain 1)
- CAMKK1 (calcium/calmodulin dependent protein kinase kinase 1)
- PDS5A (PDS5 cohesin associated factor A)
- FAS (Fas cell surface death receptor)
- SMAD2 (SMAD family member 2)
- MRPL48 (mitochondrial ribosomal protein L48)
- CD8A (CD8 subunit alpha)
- GRK2 (G protein-coupled receptor kinase 2)
- KRR1 (KRR1 small subunit processome component)
- TGFBR2 (transforming growth factor beta receptor 2)
- HMGA1 (high mobility group AT-hook 1)
- DNAJB2 (DnaJ heat shock protein family (Hsp40) member B2)
- SIRT5 (sirtuin 5)
- TAF10 (TATA-box binding protein associated factor 10)
- CDK5RAP1 (CDK5RAP1 mitochondrial tRNA methylthiotransferase)
- PFDN5 (prefoldin subunit 5)
- CSRP1 (cysteine and glycine rich protein 1)
- AURKC (aurora kinase C)
- TULP2 (TUB like protein 2)
- NEIL2 (nei like DNA glycosylase 2)
- POLD4 (DNA polymerase delta 4, accessory subunit)
